Organism: Homo sapiens
Source: Harmonizome dataset Sanger Dependency Map Cancer Cell Line Proteomics
Set type: cell line
Association: gene-cell line associations by differential expression of genes across cell lines
Measurement: protein expression by mass spectrometry

Higher abundance (100):
- KRT9 (keratin 9)
- NOL11 (nucleolar protein 11)
- VCPIP1 (valosin containing protein interacting protein 1)
- SNRPD1 (small nuclear ribonucleoprotein D1 polypeptide)
- DPYSL5 (dihydropyrimidinase like 5)
- TRABD (TraB domain containing)
- EPS15L1 (epidermal growth factor receptor pathway substrate 15 like 1)
- MYO3B (myosin IIIB)
- DHX29 (DExH-box helicase 29)
- NUP85 (nucleoporin 85)
- RAB33B (RAB33B, member RAS oncogene family)
- NUP107 (nucleoporin 107)
- P3H4 (prolyl 3-hydroxylase family member 4 (inactive))
- SCAF11 (SR-related CTD associated factor 11)
- POP1 (POP1 ribonuclease P/MRP subunit)
- WDR43 (WD repeat domain 43)
- TTN (titin)
- NT5DC1 (5'-nucleotidase domain containing 1)
- DHX33 (DEAH-box helicase 33)
- NUP205 (nucleoporin 205)
- KRT1 (keratin 1)
- TCOF1 (treacle ribosome biogenesis factor 1)
- SAMSN1 (SAM domain, SH3 domain and nuclear localization signals 1)
- MED17 (mediator complex subunit 17)
- PKP2 (plakophilin 2)
- SF3B6 (splicing factor 3b subunit 6)
- CBLB (Cbl proto-oncogene B)
- SRSF10 (serine and arginine rich splicing factor 10)
- RBM15 (RNA binding motif protein 15)
- UTP6 (UTP6 small subunit processome component)
- PML (PML nuclear body scaffold)
- DDX21 (DExD-box helicase 21)
- MED6 (mediator complex subunit 6)
- LRRC8A (leucine rich repeat containing 8 VRAC subunit A)
- CSNK1A1 (casein kinase 1 alpha 1)
- MYO1B (myosin IB)
- NUP133 (nucleoporin 133)
- DDX18 (DEAD-box helicase 18)
- ALMS1 (ALMS1 centrosome and basal body associated protein)
- LEMD3 (LEM domain containing 3)
- UACA (uveal autoantigen with coiled-coil domains and ankyrin repeats)
- RPL7L1 (ribosomal protein L7 like 1)
- POLR2A (RNA polymerase II subunit A)
- PAFAH1B1 (platelet activating factor acetylhydrolase 1b regulatory subunit 1)
- FYTTD1 (forty-two-three domain containing 1)
- SNW1 (SNW domain containing 1)
- NUP88 (nucleoporin 88)
- EIF4A3 (eukaryotic translation initiation factor 4A3)
- AATF (apoptosis antagonizing transcription factor)
- USP36 (ubiquitin specific peptidase 36)
- LEO1 (LEO1 component of Paf1/RNA polymerase II complex)
- LMNB2 (lamin B2)
- ARG2 (arginase 2)
- COL17A1 (collagen type XVII alpha 1 chain)
- LAMA3 (laminin subunit alpha 3)
- SURF6 (surfeit 6)
- DRC11 (dynein regulatory complex subunit 11)
- TTC22 (tetratricopeptide repeat domain 22)
- PEX1 (peroxisomal biogenesis factor 1)
- EFTUD2 (elongation factor Tu GTP binding domain containing 2)
- CNTN5 (contactin 5)
- KIF20B (kinesin family member 20B)
- DDX54 (DEAD-box helicase 54)
- NUP214 (nucleoporin 214)
- NUP93 (nucleoporin 93)
- SHROOM3 (shroom family member 3)
- MPHOSPH8 (M-phase phosphoprotein 8)
- NFXL1 (nuclear transcription factor, X-box binding like 1)
- HLTF (helicase like transcription factor)
- NUP37 (nucleoporin 37)
- DSP (desmoplakin)
- DHCR7 (7-dehydrocholesterol reductase)
- WDR27 (WD repeat domain 27)
- LAMB3 (laminin subunit beta 3)
- PURB (purine rich element binding protein B)
- DSG2 (desmoglein 2)
- ATP2B2 (ATPase plasma membrane Ca2+ transporting 2)
- NOLC1 (nucleolar and coiled-body phosphoprotein 1)
- ASB7 (ankyrin repeat and SOCS box containing 7)
- LAMC2 (laminin subunit gamma 2)
- WDR12 (WD repeat domain 12)
- ZBTB7A (zinc finger and BTB domain containing 7A)
- UTP15 (UTP15 small subunit processome component)
- NOL9 (nucleolar protein 9)
- PRPF8 (pre-mRNA processing factor 8)
- MOGS (mannosyl-oligosaccharide glucosidase)
- TMEM201 (transmembrane protein 201)
- SNORA49 (small nucleolar RNA, H/ACA box 49)
- NAT10 (N-acetyltransferase 10)
- YTHDC1 (YTH N6-methyladenosine RNA binding protein C1)
- NUP98 (nucleoporin 98 and 96 precursor)
- NUP54 (nucleoporin 54)
- SF3B3 (splicing factor 3b subunit 3)
- ZBTB40 (zinc finger and BTB domain containing 40)
- NEDE (nephropathy, progressive, with deafness)
- SNRNP200 (small nuclear ribonucleoprotein U5 subunit 200)
- DHX38 (DEAH-box helicase 38)
- MAPK14 (mitogen-activated protein kinase 14)
- MFGE8 (milk fat globule EGF and factor V/VIII domain containing)
- UQCR10 (ubiquinol-cytochrome c reductase, complex III subunit X)

Lower abundance (98):
ABCF1, ANP32A, ANP32B, ANXA4, ARCN1, BAG6, BCCIP, BZW1, BZW2, CAPRIN1, CCDC9, CCS, CIRBP, CNOT1, COPA, COPB2, CPNE3, CPSF6, CSNK2B, CUL3, DDX41, DNAJC8, DRAP1, EEF1B2, EIF2S2,
EIF4H, EIF5A, EIF5B, FARSB, FKBP3, G3BP1, GORASP2, HGS, HMGB1, HSPA8, IWS1, LAMTOR1, LDHAL6B, LSM12, LUC7L3, MDH1, NAA15, NAA30, NACA, NME2, NUFIP2, NUTF2, OLA1, OSTC, PA2G4,
PABPC4, PAFAH1B2, PCNP, PFDN6, PNRC1, PPIA, PPIL4, PPP2R1B, RAB3GAP1, RAB3GAP2, RFC3, RPA3, RPL10, RPL19, RPL23, RPLP2, RPS17, RPS2, RPS20, RPS21, RPS28, RPS4X, RPS5, RPS6, RPSA,
SAR1A, SART3, SEC13, SEC31A, SKP1, SLC25A22, SNX2, SRSF11, SSB, STAT6, TALDO1, TMEM184C, TPM1, TPM3, TTC1, UBAP2L, VAMP7, VARS1, VPS26A, YBX1, YWHAB, YWHAQ, ZIC2

Gene set: BICR22
cell line derived from upper aerodigestive tract (Cancer Cell Line Encyclopedia)
Link: https://cellmodelpassports.sanger.ac.uk/passports/SIDM00485
